neurotrophin TRKC receptor binding
Homo sapiens, Gene Ontology annotations

Binding to a neurotrophin TRKC receptor.

Identifier: GO:0005170
Parent terms: is a neurotrophin TRK receptor binding
Aspect: molecular function
Evidence codes: NAS non-traceable author statement

Genes annotated directly (1):
- EFNA5 (ephrin A5): enables, NAS (has input UniProtKB:Q03351; part of collateral sprouting) PMID:19036963
